Organism: Homo sapiens
Source: MSigDB 2026.2.Hs, GO molecular function

Members (114):
- ACKR2 (atypical chemokine receptor 2)
- ACKR5 (atypical chemokine receptor 5)
- ADARB2 (adenosine deaminase RNA specific B2 (inactive))
- ARR3 (arrestin 3)
- BRAP (BRCA1 associated protein)
- C1R (complement C1r)
- CALM1 (calmodulin 1)
- CASQ1 (calsequestrin 1)
- CASQ2 (calsequestrin 2)
- CASTOR1 (cytosolic arginine sensor for mTORC1 subunit 1)
- CAV1 (caveolin 1)
- CD46 (CD46 molecule)
- CD59 (CD59 molecule (CD59 blood group))
- CD69 (CD69 molecule)
- CDKN1A (cyclin dependent kinase inhibitor 1A)
- CER1 (cerberus 1, DAN family BMP antagonist)
- CLU (clusterin)
- CTLA4 (cytotoxic T-lymphocyte associated protein 4)
- CTNND1 (catenin delta 1)
- DAND5 (DAN domain BMP antagonist family member 5)
- DBN1 (drebrin 1)
- DDX56 (DEAD-box helicase 56)
- DZIP1 (DAZ interacting zinc finger protein 1)
- EPN1 (epsin 1)
- ERFE (erythroferrone)
- FLNA (filamin A)
- FRMD1 (FERM domain containing 1)
- FRMD6 (FERM domain containing 6)
- FSTL4 (follistatin like 4)
- FTH1 (ferritin heavy chain 1)
- GABARAP (GABA type A receptor-associated protein)
- GOPC (golgi associated PDZ and coiled-coil motif containing)
- GREM1 (gremlin 1, DAN family BMP antagonist)
- GREM2 (gremlin 2, DAN family BMP antagonist)
- HPSE2 (heparanase 2 (inactive))
- HRC (histidine rich calcium binding protein)
- HSPA5 (heat shock protein family A (Hsp70) member 5)
- HSPBP1 (HSPA (Hsp70) binding protein 1)
- IFIT1 (interferon induced protein with tetratricopeptide repeats 1)
- IMPACT (impact RWD domain protein)
- INHA (inhibin subunit alpha)
- INHBA (inhibin subunit beta A)
- INSIG1 (insulin induced gene 1)
- INSIG2 (insulin induced gene 2)
- KIFBP (kinesin family binding protein)
- LAPTM5 (lysosomal protein transmembrane 5)
- LCN2 (lipocalin 2)
- LRRC15 (leucine rich repeat containing 15)
- LTBP1 (latent transforming growth factor beta binding protein 1)
- MDFI (MyoD family inhibitor)
- MGRN1 (mahogunin ring finger 1)
- MICOS10-NBL1 (MICOS10-NBL1 readthrough)
- MYT1L (myelin transcription factor 1 like)
- NAGLU (N-acetyl-alpha-glucosaminidase)
- NBL1 (NBL1, DAN family BMP antagonist)
- NCK1 (NCK adaptor protein 1)
- NFKB1 (nuclear factor kappa B subunit 1)
- NFKBIA (NFKB inhibitor alpha)
- NFKBIE (NFKB inhibitor epsilon)
- NORAD (non-coding RNA activated by DNA damage)
- NOSIP (nitric oxide synthase interacting protein)
- NPR3 (natriuretic peptide receptor 3)
- PDCD5 (programmed cell death 5)
- PLIN1 (perilipin 1)
- PMEPA1 (prostate transmembrane protein, androgen induced 1)
- PRDX4 (peroxiredoxin 4)
- PXN (paxillin)
- RBCK1 (RANBP2-type and C3HC4-type zinc finger containing 1)
- S100A7 (S100 calcium binding protein A7)
- SAG (S-antigen visual arrestin)
- SDCBP (syndecan binding protein)
- SEC14L1 (SEC14 like lipid binding 1)
- SESN2 (sestrin 2)
- SFN (stratifin)
- SLC39A4 (solute carrier family 39 member 4)
- SMAD6 (SMAD family member 6)
- SMO (smoothened, frizzled class receptor)
- SNCA (synuclein alpha)
- SPI1 (Spi-1 proto-oncogene)
- SQSTM1 (sequestosome 1)
- SRI (sorcin)
- STAT3 (signal transducer and activator of transcription 3)
- STK11IP (serine/threonine kinase 11 interacting protein)
- SUFU (SUFU negative regulator of hedgehog signaling)
- TARBP2 (TARBP2 subunit of RISC loading complex)
- TCN1 (transcobalamin 1)
- TMC8 (transmembrane channel like 8)
- TMSB10 (thymosin beta 10)
- TMSB15A (thymosin beta 15A)
- TMSB15B (thymosin beta 15B)
- TMSB15C (thymosin beta 15C)
- TMSB4X (thymosin beta 4 X-linked)
- TMSB4Y (thymosin beta 4 Y-linked)
- TNFRSF10C (TNF receptor superfamily member 10c)
- TNFRSF10D (TNF receptor superfamily member 10d)
- TNFRSF6B (TNF receptor superfamily member 6b)
- TREM1 (triggering receptor expressed on myeloid cells 1)
- TRIM15 (tripartite motif containing 15)
- TSSC4 (tumor suppressing subtransferable candidate 4)
- TTC36 (tetratricopeptide repeat domain 36)
- TTR (transthyretin)
- UPF3A (UPF3A regulator of nonsense mediated mRNA decay)
- USP9X (ubiquitin specific peptidase 9 X-linked)
- VOPP1 (VOPP1 WW domain binding protein)
- WDR44 (WD repeat domain 44)
- XAF1 (XIAP associated factor 1)
- YTHDC1 (YTH N6-methyladenosine RNA binding protein C1)
- YWHAB (tyrosine 3-monooxygenase/tryptophan 5-monooxygenase activation protein beta)
- YWHAE (tyrosine 3-monooxygenase/tryptophan 5-monooxygenase activation protein epsilon)
- YWHAG (tyrosine 3-monooxygenase/tryptophan 5-monooxygenase activation protein gamma)
- YWHAZ (tyrosine 3-monooxygenase/tryptophan 5-monooxygenase activation protein zeta)
- ZAR1 (zygote arrest 1)
- ZNFX1 (zinc finger NFX1-type containing 1)
- ZNRD2 (zinc ribbon domain containing 2)

Set: GOMF_MOLECULAR_SEQUESTERING_ACTIVITY
molecular sequestering activity
Exact source: GO:0140313
